# adult development variant

Organism: Caenorhabditis elegans
Source: WormBase phenotype annotations

Variations in the progression of an animal over time from the end of larval stage to a mature adult compared to control animals.

Genes whose perturbation gives this phenotype (8):
- air-2 (Aurora/IPL1-related protein kinase 2): (allele) WBPaper00002829
- cye-1 (G1/S-specific cyclin-E): (allele) WBPaper00002829
- daf-9 (3-ketosteroid oxygenase;Cytochrome P450): (allele) WBPaper00040979
- fitm-2 (Acyl-coenzyme A diphosphatase FITM2): (allele) WBPaper00048723
- let-395: (allele) WBPaper00002829
- let-610: (allele) WBPaper00002829
- let-662: (allele) WB:WBVar00242262
- let-664: (allele) WB:WBVar00242272

Further genes annotated to more specific terms (3):
- lin-29 (C2H2-type domain-containing protein;Zinc finger transcription factor lin-29)
- hbl-1 (C2H2-type domain-containing protein;Hunchback-like protein)
- lin-41 (Protein lin-41)

Identifier: WBPhenotype:0000447
Parent terms: is a postembryonic development variant
Child terms with annotated genes: adult cuticle development variant (3)
